Organism: Homo sapiens
Source: Harmonizome dataset COMPARTMENTS Text-mining Protein Localization Evidence Scores
Set type: cellular component
Association: protein-cellular component associations from automated text-mining of biomedical literature
Measurement: association by text-mining

Genes (1649):
SYP, TYR, CHGA, ACR, SYN1, INS, SYT1, RAB3A, NSF, LTF, SLC18A2, POMC, SCG2, CHGB, RAB27A, MPO, VAPA, ACP3, VWF, DNAH8, NPS, DBH, SST, SV2A, SLC17A7,
VAMP2, TYRP1, LAMP1, PRL, CPE, PMEL, ZP3, TF, CALCA, ARF1, STX1A, MYO5A, GCG, SLC18A3, SELP, SNAP23, GAST, ATP12A, ATP4A, CGB3, CGB8, CGB5, CGB7, DNAJC5, ALB,
RPH3A, TH, SNAP91, SLC17A6, TAC1, STXBP1, FTH1, FTL, CALM3, CALM2, CALM1, CD63, RAB3D, GP2, DECR1, NPY, LYZ, PF4, MLPH, PENK, SYN3, MSH6, MARCHF7, ENO2, PAM,
PPY, CTSD, CCK, VAMP3, SLC32A1, SCG5, UNC13B, DNAJC6, CTSG, CMA1, RAB1B, F8, NPPA, PPBP, AMPH, SYN2, SV2B, ARF3, RAP2B, ZP2, SAR1A, TFRC, REN, EXOC3, ABCA3,
GUSB, DCT, CSN1S1, SYT2, VAMP1, TRH, SH3GL2, NAPA, SEC13, ALPG, ALPL, ALPP, HSPA8, HPS1, EEA1, NGF, SYT4, SPAM1, SYTL4, GNRH1, PDYN, PLA2G1B, SLC17A8, STX4, EPS15,
ELANE, UNC13A, AKAP13, SYNJ1, PRTN3, VAMP8, SRGN, MYO1G, CDKN2A, BSN, RIMS1, IAPP, SV2C, ZP4, ABCA12, FURIN, EPX, SFTPB, PCSK2, ACRV1, MGAM, SLC30A3, STX6, DNM1, SEC24B,
SCG3, SYT3, VIP, ITGAM, RAB27B, BDNF, SYT7, MLANA, RAB1A, CHAT, CTSB, AP2M1, RAB38, RAB3B, AP2B1, CPA6, CEBPE, PTPRN, SFTPC, MITF, GRP, ANXA7, ARHGAP45, AVP, RAB3C,
AZU1, CEACAM8, ANXA2, NTS, RAB5A, COPE, HPS3, SLC11A1, CPB1, LAMP2, STON2, TES, CAT, GAD2, RAC2, SYNPR, ACHE, ARF6, STX3, CPA3, OCA2, RNASE3, TGOLN2, CDC42, CD46,
KIF1A, CLINT1, EXOC6, SRC, AP1M2, BLOC1S6, HLA-B, PNMT, AP3B1, GOLPH3, M6PR, RAB2A, EXOC2, CYTH1, ZP1, HAS1, STX2, PRF1, BPI, SLC30A8, DNM2, VAMP4, RAB8A, PROS2P, HLA-A,
PTH, CD4, ATP6V0A1, FLG, COPB2, ATP11A, F2RL1, RALA, SNAPIN, SYCN, CTSL, SNAP25, TG, VGF, PCSK1, TNF, EXOC7, CD34, MRC1, GAK, HDC, GPR143, SOX17, FIG4, CTSS,
FN1, ANXA4, SOD2, GHRH, SPAG9, MMRN1, CRH, RAB32, STX5, PPFIA3, NT5E, CTRL, CR1, TLR2, HBA2, CAV1, DPY19L2, UNC13D, HPS4, HBA1, RAC1, MNX1, YKT6, PPFIA1, CSF2,
MYO7A, CD79A, SCAMP1, AKT1, RAC3, CRISP2, SCAMP2, CLCN3, GAL, CAMP, ADCY2, PLAT, PLEK, ANXA1, CADPS2, CPLX1, SLC24A5, C5AR1, CXCL8, EXOC5, SYT6, PLD2, PYY, NDUFB11, BPIFA2,
RNASE2, DCTN1, LPO, KRT38, MYO6, GSTA2, SYNGR2, OTOF, PGRMC1, GLB1, GSTA3, GSTA4, RHO, HPS5, IZUMO1, GSTA1, ZPBP, B3GAT1, GPNMB, ANXA6, DTNBP1, ARRB2, FOXM1, HSPA4, IRGM,
CORO1A, ACRBP, ARRB1, VPS53, CANX, GSC2, PCSK6, HIP1R, FOXA2, CAPS2, PI3, SERPINA4, KLK11, LORICRIN, STXBP3, RABEP1, CLC, HIP1, ACE, ARF4, VPS54, ARFGAP2, STXBP2, MC1R, LMAN1,
ADAMTS13, ESX1, TCP11, IVL, RAB26, TSHB, SCFD1, NCS1, PLD1, SNX9, IL1B, SPATA16, SYK, LYST, FGF2, SEC24C, KLK1, DDC, CPLX2, ITGA2B, SYT11, APOE, ANGPT2, LCN2, IGF2R,
SYTL2, ADRB2, CD68, PCSK1N, SVOP, ERC1, SFTPD, VTI1B, CLTB, HSPA9, SLC45A2, HPS6, NECAP1, EPN1, VCL, RCAN1, SERPINB1, LDLR, GDI2, TGFB1, VPS52, ADAM2, SYT5, MYO5C, STX1B,
SLC18A1, PRDX6, USE1, CARD17P, USO1, EGFR, PIK3C3, AP1S1, HLA-C, CALB1, ICA1, KIFC1, BCHE, PCLO, GH1, BLOC1S5, FLOT1, ARF5, PROM1, MARCKS, HTT, CTSC, VPS33B, OPRM1, GPX5,
SLC11A2, NCAM1, PTPN9, GOSR2, CHRD, GPX4, RNPEP, ACTA1, ANXA5, PICALM, GHRL, ASTL, GGA1, GGA2, TSPO, RAB37, RILP, LEP, SYNJ2, THBS1, GBA1, NTF3, HCK, ZAN, CFTR,
RAB28, KITLG, RAB11A, RIMS2, ARFGAP3, TPH1, ADM, TCN1, PACSIN1, GPX1, SLC30A10, SPACA3, F5, MUC5B, MLN, CD44, APP, ITSN1, SYNRG, CD55, VAMP7, PLCZ1, BIN1, GOPC, PLG,
SCIN, REG3A, PVALB, SEC23A, AQP5, MYD88, G6PC1, AP1M1, FAM3C, SPACA1, DNAJC5B, MYRIP, PTPN11, VPS33A, DAB2, RGS19, MREG, ATP6AP1, ADCYAP1, OVGP1, MIXL1, PRSS1, DNM1L, F2R, PCSK4,
FCGR2A, RNASEH2A, RAB18, SEC24A, NKX2-1, SYT9, REG1A, PNLIP, SLC6A4, CA2, LYZL4, FGF7, EHD1, CTSH, KIF5B, PTPRD, ATP7A, NIPAL4, AP2S1, CACNA1B, CDK20, CALR, MIA3, LRP2, CPA4,
SCGB1A1, PTPN3, RAB10, SLC10A4, CAV2, KLK8, PICK1, MAP2, STXBP5, TLR4, SLC25A16, PTPN12, BMP4, RAB43, PRKD1, DNMBP, INPP5D, CPD, KRT83, PACSIN3, PNN, INSR, HSPD1, TMEM79, PLA2G2A,
STX7, RAB3GAP1, ICAM1, GIPC1, BLOC1S3, PGR, GNAS, TLR9, MMP8, CADPS, AQP6, RAB21, DKKL1, CTTN, IGF1, SGTA, RAPGEF4, MMP9, TMED10, GAP43, SHH, TP53, BET1, OCRL, MFGE8,
ACTB, SAG, SEC24D, SYBU, DMBT1, KNG1, COA8, RAPGEF3, SYT12, MGAT4C, NOTCH1, PLA2G10, AFTPH, SLC30A2, CD86, NLRP3, DMXL2, GSN, CSNK2A2, GSC, DRD2, GCK, P2RX1, MYLK, ACP2,
ANXA3, CDK5, HRAS, RCAN2, ACTG1, AAK1, COPA, SYNGR3, RAB34, CLTC, SELL, SPINK5, KRT37, RAB33A, HCRT, CAMK1, RAB23, EDA, CXCR2, OTX2, ABCC8, DNAJB6, ARHGAP1, STATH, GFAP,
ITGA2, WDR72, TGM1, RESP18, PDGFRA, ATP8A1, CCIN, STX10, SELE, LRRK2, SERPINE2, REM1, ANPEP, MYO1E, LNPEP, PGC, ALOX12B, FCGR3A, GAD1, YES1, CD9, PATE4, GZMB, B2M, CALB2,
CTSV, SMPD1, PCSK7, ERVW-1, ARFIP1, FUT4, CLGN, AMY2A, FGR, OXT, PATE2, DCXR, PIP5K1C, AQP12A, RHOB, VEGFA, IGKV1-17, PI4K2A, RAB20, TUBA1A, PKDREJ, PFN1, CYBA, GNAQ, SLC6A1,
KRT36, LYZL6, ITPR3, DNM3, THBD, PEBP1, KLK3, SLC30A4, EDN3, ESR1, STX18, RALGDS, TMPRSS15, COPZ1, SCARB2, SORT1, DNAJB1, AP1S2, ATG5, RALB, PAX6, CERK, NLGN1, CD59, SPA17,
SCAMP5, MCM8, PCNA, COPZ2, CREB1, ARSA, RAB11B, CHRNA4, SEPTIN5, CDIPT, GDI1, ITPR1, PIP4K2A, CSNK2B, SEC31A, PLA2G5, TEX101, IL5, KLK7, LGALS7, SCYL2, SVOPL, CDH5, STX16, PLIN3,
ANK1, OR1J2, TFAP2A, TRIP10, ENTPD5, AP3D1, WASL, IL1A, IL11, FMN1, FOS, ZDHHC17, WNT3A, F3, SERPINC1, CAMK2G, NLRC4, SPINK2, PIGR, PITPNB, NES, CASP3, CATSPER1, THY1, MELTF,
CD177, INSM2, ANKRD27, TRPV1, SNX19, ATN1, SPESP1, ANXA11, SUPT20H, SLC2A1, TPSAB1, CA6, PFN2, COX5A, SLC17A9, FGF1, SLC1A3, RABAC1, UGCG, VPS16, AP2A1, SCAMP4, IL6, VPS39, SDF4,
NBEA, CDH1, SELPLG, GAPDH, AQP1, GSTM1, AIM2, AMELX, GDNF, SNCB, GIP, SPACA4, NGFR, LYN, CABIN1, SH3GL1, COG4, MBTPS1, IL2, MIA2, AMELY, KCNK3, SYPL1, SYT10, MBP,
RIMS3, UMOD, GPHN, ECRG4, BCAP31, KIF1B, COPB1, FYN, PLIN2, IL4, EZR, FOXH1, MYO1B, DYNLT4, AFP, CD36, MYO1C, TIMD4, KLRC3, KRT20, WASHC4, PF4V1, CCL2, INPP5A, SCARB1,
LMAN2, EXOC8, SEC16A, CYB561A3, SAA1, CYP51A1, LAP3, CELA1, PTEN, AGT, CD99, CDH2, INPPL1, GHSR, BICDL1, HGS, RAB41, GRK2, GPR162, PFN4, DPEP3, CST3, GGA3, TTR, SLC5A7,
ARHGDIA, DPEP2, WAS, SLC35D3, ECE1, PTGDS, SAR1B, SNCAIP, ATG7, ACSL4, BHLHA15, TAP1, MADD, CDSN, VPS18, P2RY2, CD80, VPS11, STXBP4, RAB6C, EDN1, NTF4, PLA2G4A, DEFA3, CGA,
SRCIN1, NPR1, ARSH, ABR, GLUL, KRT7, KTN1, NPC2, GNA15, PIWIL1, CLIP1, CARD9, PRKN, PTPA, PTBP1, SRPX2, MBOAT2, SCYL1, CRISP3, KDELR1, GOT2, ENTPD4, ASIP, DUOX1, LALBA,
CASK, TFF1, RACK1, GNA11, NOS3, PTBP2, STAB2, TFF3, BICD1, EOMES, GRIP1, FLT1, SLC35A1, MIF4GD, KIF3A, DNTT, TBC1D10A, GSTM5, AP2A2, CXCL1, F2, B4GALT6, CFH, SLC24A4, CTSE,
RAB22A, SEPTIN3, RAB15, LGALS3, SLC9B2, ATP6V1F, ENTPD1, VCAM1, NPC1, MAPT, CABP7, TFF2, RAB4B, ITSN2, WBP2NL, GOLGA3, DEFA4, ZNHIT2, PRAF2, SEBOX, ABCA1, CAV3, FXYD1, ADCY10, PKM,
SHBG, SPARC, SSTR2, GCNT1, SCAMP3, REST, KCNJ11, ACSM2A, ATP6V1H, FSHB, HYAL4, KRTDAP, C3, ARHGAP18, DEFA5, CHPF, PRSS3, BECN1, RAP1A, SC5D, AGTR1, ST8SIA6, TNP2, CHN2, PPIB,
GRM7, L1CAM, PRM1, SNTB2, SAA2, LCK, GUCY2C, TPM1, PTCH1, TECTA, PLD4, PER2, SRI, TLR7, NEXN, MRPL58, NPPB, EQTN, GRB2, GMIP, APLP2, MUC19, SH3GL3, FABP9, IL2RG,
HLA-DRB1, CA1, GOSR1, NOG, ADA, SLC9A6, SERPINB6, PCLAF, HMGA2, PPP1CC, MELK, TESMIN, SLC35A3, ARHGAP26, SPP1, MORN2, H1-7, ADORA3, WASH7P, KRT14, TXNDC8, CEL, RAPSN, LEPR, DPP4,
TBX1, WASH6P, CORT, KIF13A, ELOVL4, RND2, GDF5, WASHC1, RTN1, COPG1, P2RX4, GNRHR, ALOXE3, ECE2, SLC17A5, GZMA, AHNAK, FCGR1A, PLAU, TSSK2, ARHGAP23, DYNLT2B, PGAM4, NDUFAB1, DBNL,
OSBP, NLRX1, MAOA, PAEP, RER1, ZNF787, PER1, CALCRL, KDR, DEFB4A, GP6, FGF8, TPST2, AHRR, CTLA4, RYR1, TPD52, GCNT4, LRPAP1, CA4, HTRA1, SUCLG2, SEMG1, ALLC, PLLP,
CTBP2, PPT1, APOB, METTL13, WRNIP1, UNC13C, HK1, POTEI, CLEC7A, CCZ1B, CCZ1, SLC1A2, BOC, ZDHHC3, CXCL12, SERPINE1, BNC2, P2RX2, MAPK3, ERC2, ACT, SI, WASHC3, PATE3, LYZL1,
LYZL2, VSTM2A, CAPN11, ARFIP2, LPCAT3, COPG2, COG6, PTHLH, POTEF, P2RX7, PAX4, NBR1, RAP2A, SLC9A5, CYTH2, BTC, GRIA1, RNASE1, DUOX2, UGT2B17, A2M, ARHGAP20, ARHGAP25, ARHGAP12, ARHGAP19,
SRGAP3, ARHGAP22, ARHGAP9, ABCA7, SRGAP1, ARHGAP6, CORO7, ARHGAP17, SLC34A1, CHN1, RABGGTA, ARHGAP27, ST8SIA5, AP1G1, PIK3R1, CASP14, BLOC1S4, UTY, ARHGAP15, SLC40A1, SYT14, ARHGAP24, ZNF85, IGLV1-50, ARHGAP5,
CNIH4, RHOU, BATF2, NMS, DYDC1, MNT, NAPG, XDH, RAB5C, DDHD1, TMED2, NAV2, SEH1L, ARHGAP21, CSF3R, DEF6, NUP85, SLC35F1, MERTK, HPD, STPG1, MCAM, CD209, ASAP1, HAL,
KCTD7, GPAT2, SEC23IP, DRG1, CHKA, ARHGAP4, PEX11B, CHDH, ADAR, PI4KA, ATP7B, PAH, PIK3R2, PPA2, ERGIC2, MAFG, CD1B, FPR1, NCBP1, AP1B1, SMR3B, AP3M2, CSNK1G2, INPP5K, FGF22,
AQR, ARHGAP10, ZBTB14, MIDN, PIP5KL1, CLEC3B, FA2H, DENND4A, STARD8, AGBL4, EXOC3L2, SH3GLB2, NOS2, CD1C, CAPN8, RBFOX3, NUP107, SPNS3, SEC14L1, P2RY14, SYTL1, RAB7A, STX19, SNCG, CSNK1G1,
MAMDC4, SLC2A8, EDEM1, UNC93A, MCFD2, AGAP1, WIPI2, PRB3, GPAT3, EXOC4, LYVE1, VIPAS39, SLC22A25, SLC2A12, FBXW9, UGDH, TAPBP, TOR1A, GLIPR1, BCKDHA, ADSL, AZIN1, PRDM11, ABCB11, RFK,
GRIN2B, RAB31, PRSS58, TSPAN7, SEPTIN6, ITLN2, LDLRAP1, KLHL12, SLC22A24, RUBCN, NPDC1, SERPINA3, C19orf48P, SLC6A17, GIGYF2, PDPN, POU4F2, HAND2, CTSZ, GPAM, ARCN1, PHF5A, CCL26, ALX1, ARFRP1,
CELA3B, POU4F1, MUSK, SLC22A23, DPH2, DOC2A, SEC31B, CTBP1, CEACAM6, WDR7, TSR2, DAND5, GPR15, OSTC, TREML1, KCNC4, CRLF3, AP1S3, EXPH5, VMP1, USP9X, RPH3AL, MPPE1, NTSR1, SNX21,
ABL2, SLC4A8, ALX4, MICAL3, PHLDB2, BCAP29, NKD2, MYSM1, IGLV9-49, RASD1, RNF25, DKK1, SYNGR1, CXCR1, SNX33, CYBB, WIPI1, NCDN, PNCK, GRIN2A, CDK16, ASPSCR1, SFTA2, MT3, GP1BA,
PPBPP1, PTF1A, SLC6A5, FES, MEFV, STX17, NIPSNAP3A, CYBRD1, NECAP2, PRDX5, LHX6, IKBKG, SYS1, ATP6V0D1, STON1, UBQLN3, CD40, UBAC1, CCDC88C, ETV6, TRIM9, LRP5, MIP, HPCA, RAB17,
TLR6, STAB1, DRD3, POU3F2, ARMC9, GRM3, GPR155, BTBD9, PGAP1, RBP3, TFPI, S100A9, SQSTM1, HLA-DMA, TMEM45A, TLR1, CHST7, PIP5K1B, SLAMF8, LHX1, DHX9, XG, IL31RA, PIP5K1A, ECI1,
TSKS, ZNRF2, KCNK9, APEH, ALDH3A2, PCDHA3, NF1, FBXL20, TRPM7, DCLK1, NRXN1, CLIP2, CPM, MSH4, NKD1, SGTB, GLS2, RBSN, STARD13, ZIC1, CST9, KIRREL1, SOX2, BLOC1S1, A2ML1,
LRBA, HAP1, PRSS45P, CALN1, MON2, TMEM176B, RAB8B, NCAPG, MTBP, NUP133, KCNJ13, ATP6V1E1, NRN1, SMCP, SPECC1, FCGRT, PNPLA2, TLR8, SLC9A7, THEM5, GCNT2, AP3B2, SCRG1, ATG4C, P2RX3,
MON1B, KLK5, KIF1C, DLG4, RILPL1, PDE4C, GNL1, ACTG2, ZNRF1, CSTA, ZBTB20, VAV1, CDC16, RACGAP1, GGN, NCF4, EXT2, EDNRB, SLC35G5, NOX5, WDR36, TEKT1, THPO, DHFR, KRT5,
SPINK13, VAV3, KRT32, DNAJA2, PAX3, NUP37, ARAP1, HELB, SCNN1G, NUCB1, SHROOM2, CLPB, KRT35, ZFYVE26, EXT1, RAB36, NASP, MAT1A, TPO, KLC2, PDXP, KLF2, GLIPR1L1, ST6GAL1, SHD,
BAGE2, TRAC, EHD2, ATP6V1G1, BNIP1, RBBP9, CPVL, CDK13, TLR3, LCN6, NAIP, CAGE1, PMCH, THOP1, FLNB, RAPGEF5, FPR2, UXT, PDCD6IP, FUT5, BSPH1, KIF25, LYPD4, RDH5, CAPN7,
NRDC, SIGLEC7, PEG3, B3GALT4, TTC29, SLC48A1, IFI30, RIMBP3, LYPD1, VDAC2, NPTX2, KIF5C, ANXA8, MAGEA3, UBR7, COG8, H1-6, HLA-E, VANGL2, TBC1D20, FCHO1, ANXA13, FOXN1, AP1AR, ADORA2B,
SH3KBP1, PRCC, MAFF, CALCOCO2, SLC25A29, MB, GOLIM4, LDHC, MARCKSL1, AQP8, CLN8, CBARP, RAB6A, OXER1, COG5, GNPDA1, ODAPH, BPIFA1, GBP5, WDR83, CD207, GCM2, SSX2IP, ALOX5AP, KDM5D,
LRRN3, DBN1, PSMB7, TSR1, ST8SIA4, EDF1, LBP, RILPL2, ULBP2, ZNF77, ATF1, IRX2-DT, EPN2, KLC3, MIR203A, LY75, CYYR1, S100A8, CWC15, RAB11FIP1, SYTL5, SREBF2, INPP5B, FNDC3A, KRT75,
ATG13, ADCYAP1R1, VSIG4, CLPP, ANTXR1, ELMO1, SLC10A1, KRT15, ETV1, RBKS, ADRA2B, YWHAB, PPARGC1B, IL10, SLPI, EPGN, BOLL, COG7, TPST1, CD40LG, SPINK1, BCL2A1, LGMN, NOD2, MAF,
SETDB2, SCRT1, PLXNC1, TBC1D10B, PLEKHB1, UGGT2, AMPD2, MAP9, GOLGA5, MAN2B1, VIT, MYO1A, GCA, SRRM1, MGAT5, SPR, TNS1, OTP, MCOLN3, RAX2, ALG12, MS4A2, MALL, PLCB1, NLRP10,
IRF3, EVX1, CPA1, C5, G2E3, MSX1, PADI6, WDR11, CD276, ANKRD49, APLN, CYLD, HVCN1, CYP46A1, CLVS1, DPP10, EIF4E1B, TFG, NANOG, CCL3, CCKAR, SKIC2, SKIC3, CEBPD

Set: cytoplasmic membrane-bounded vesicle
A membrane-bounded vesicle found in the cytoplasm of the cell. (Gene Ontology, GO_0016023)
